# Seckel syndrome 9

Organism: Homo sapiens
Source: Alliance of Genome Resources disease annotations
Evidence codes: IAGP association of genotype and phenotype; IEA electronic annotation

A Seckel syndrome that has material basis in homozygous mutation in the TRAIP gene on chromosome 3p21.

Associated genes (1):
- TRAIP (TRAF interacting protein): implicated, IAGP | implicated via orthology, IEA based on nopo (Dme)

Identifier: DOID:0070005
Synonyms: SCKL9
Parent terms: is a Seckel syndrome
